Gene set: LINC02203
Organism: Homo sapiens
Source: Enrichr library lncHUB lncRNA Co-Expression
Set type: genes whose expression correlates most with the named gene across public RNA-seq samples
Resource: https://amp.pharm.mssm.edu/lnchub/

Genes (100):
- ACACA (acetyl-CoA carboxylase alpha)
- AMER2 (APC membrane recruitment protein 2)
- AMZ1 (archaelysin family metallopeptidase 1)
- ANKIB1 (ankyrin repeat and IBR domain containing 1)
- ANKRD33 (ankyrin repeat domain 33)
- ARHGEF26 (Rho guanine nucleotide exchange factor 26)
- ARPP19 (cAMP regulated phosphoprotein 19)
- ASIC1 (acid sensing ion channel subunit 1)
- BRIP1 (BRCA1 interacting DNA helicase 1)
- BTBD17 (BTB domain containing 17)
- CACNG4 (calcium voltage-gated channel auxiliary subunit gamma 4)
- CASC3 (CASC3 exon junction complex subunit)
- CASTOR3P (CASTOR family member 3, pseudogene)
- COX7B2 (cytochrome c oxidase subunit 7B2)
- CT45A1 (cancer/testis antigen family 45 member A1)
- CT45A3 (cancer/testis antigen family 45 member A3)
- DDX53 (DEAD-box helicase 53)
- DSCAM (DS cell adhesion molecule)
- EOLA1 (endothelium and lymphocyte associated ASCH domain 1)
- EOLA2 (endothelium and lymphocyte associated ASCH domain 2)
- EZHIP (EZH inhibitory protein)
- FABP7 (fatty acid binding protein 7)
- FAM13C (family with sequence similarity 13 member C)
- FAM47C (family with sequence similarity 47 member C)
- FFAR2 (free fatty acid receptor 2)
- GALNT13 (polypeptide N-acetylgalactosaminyltransferase 13)
- GAREM2 (GRB2 associated regulator of MAPK1 subtype 2)
- GDPD1 (glycerophosphodiester phosphodiesterase domain containing 1)
- GPR158 (G protein-coupled receptor 158)
- GSDMB (gasdermin B)
- GTSF1 (gametocyte specific factor 1)
- H2AJ (H2A.J histone)
- H4C7 (H4 clustered histone 7)
- HINT3 (histidine triad nucleotide binding protein 3)
- HSF2 (heat shock transcription factor 2)
- HSFX3 (heat shock transcription factor family, X-linked member 3)
- HSFX4 (heat shock transcription factor family, X-linked member 4)
- IGSF21 (immunoglobin superfamily member 21)
- INTS2 (integrator complex subunit 2)
- KLRC3 (killer cell lectin like receptor C3)
- LINC02203 (long independently transcribed non-coding RNA 2203)
- LRRTM3 (leucine rich repeat transmembrane neuronal 3)
- LYRM2 (LYR motif containing 2)
- MAEL (maelstrom spermatogenic transposon silencer)
- MAGEA10 (MAGE family member A10)
- MAGEA12 (MAGE family member A12)
- MAGEA2 (MAGE family member A2)
- MAGEA2B (MAGE family member A2B)
- MAGEA3 (MAGE family member A3)
- MAGEA6 (MAGE family member A6)
- MAGEB6B (MAGE family member B6B)
- MAGEH1 (MAGE family member H1)
- MAP3K7 (mitogen-activated protein kinase kinase kinase 7)
- MKRN3 (makorin ring finger protein 3)
- MMD2 (monocyte to macrophage differentiation associated 2)
- OPHN1 (oligophrenin 1)
- OR4M2 (olfactory receptor family 4 subfamily M member 2)
- OR4N4 (olfactory receptor family 4 subfamily N member 4)
- OR52E6 (olfactory receptor family 52 subfamily E member 6)
- OR8G1 (olfactory receptor family 8 subfamily G member 1)
- OR8G5 (olfactory receptor family 8 subfamily G member 5)
- ORMDL3 (ORMDL sphingolipid biosynthesis regulator 3)
- PHYHIPL (phytanoyl-CoA 2-hydroxylase interacting protein like)
- PODXL2 (podocalyxin like 2)
- POTEB (POTE ankyrin domain family member B)
- POTEB2 (POTE ankyrin domain family member B2)
- POTEB3 (POTE ankyrin domain family member B3)
- POTEG (POTE ankyrin domain family member G)
- POTEH (POTE ankyrin domain family member H)
- POTEM (POTE ankyrin domain family member M)
- PPM1E (protein phosphatase, Mg2+/Mn2+ dependent 1E)
- PRR20G (proline rich 20G)
- PSMD3 (proteasome 26S subunit, non-ATPase 3)
- PTRH2 (peptidyl-tRNA hydrolase 2)
- RAD51C (RAD51 paralog C)
- REDIC1 (regulator of DNA class I crossover intermediates 1)
- RND2 (Rho family GTPase 2)
- RPL19 (ribosomal protein L19)
- SCD5 (stearoyl-CoA desaturase 5)
- SIAH1 (siah E3 ubiquitin protein ligase 1)
- SKA2 (spindle and kinetochore associated complex subunit 2)
- SLAIN1 (SLAIN family member 1)
- SMG8 (SMG8 nonsense mediated mRNA decay factor)
- SYCE3 (synaptonemal complex central element protein 3)
- TADA2A (transcriptional adaptor 2A)
- TBC1D32 (TBC1 domain family member 32)
- THRA (thyroid hormone receptor alpha)
- TKTL1 (transketolase like 1)
- TLCD5 (TLC domain containing 5)
- TLK2 (tousled like kinase 2)
- TNK2 (tyrosine kinase non receptor 2)
- TPTE (transmembrane phosphatase with tensin homology)
- TRIM37 (tripartite motif containing 37)
- TRIM67 (tripartite motif containing 67)
- TRPM8 (transient receptor potential cation channel subfamily M member 8)
- TUBGCP5 (tubulin gamma complex component 5)
- VWC2L (von Willebrand factor C domain containing 2 like)
- VXN (vexin)
- ZDHHC22 (zDHHC palmitoyltransferase 22)
- ZNF479 (zinc finger protein 479)
